Organism: Macaca mulatta
Source: Gene Ontology annotations
Aspect: molecular function
Evidence codes: IBA biological aspect of ancestor; IEA electronic annotation

Genes annotated directly (2):
- CPOX: enables, IBA; IEA
- RSAD1 (radical S-adenosyl methionine domain containing 1): enables, IEA

GO term: coproporphyrinogen oxidase activity
Catalysis of the reaction: coproporphyrinogen III + 2 H+ + O2 = 2 CO2 + 2 H2O + protoporphyrinogen IX.
Identifier: GO:0004109
Synonyms: coprogen oxidase activity; coproporphyrinogen-III oxidase activity; coproporphyrinogenase activity
Parent terms: is a oxidoreductase activity, acting on the CH-CH group of donors, oxygen as acceptor
